extracellular
Homo sapiens, Harmonizome dataset GeneRIF Biological Term Annotations

The space external to the outermost structure of a cell. For cells without external protective or external encapsulating structures this refers to space outside of the plasma membrane. This term covers the host cell environment outside an intracellular parasite. (Gene Ontology, GO_0005576)

Set type: biological term
Association: gene-biological term associations from literature-supported statements describing functions of genes
Measurement: association by literature curation

Genes (1312):
A2M A2ML1 ABCA1 ABCB1 ABCC1 ABCC6 ABCC8 ABCG1 ABCG2 ABI1 ACAN ACE ACE2 ACKR2 ACKR3 ACKR4 ACP3 ACTA2 ACVR2A ACVRL1 ADA ADA2 ADAM12 ADAM15 ADAM17
ADAMTS1 ADAMTS13 ADAMTS3 ADAMTS4 ADAMTS5 ADAMTS9 ADAMTSL1 ADCYAP1 ADGRE2 ADGRE5 ADGRG1 ADGRG6 ADH1A ADIPOR1 ADIPOR2 ADM ADM2 ADORA2A ADORA2B ADRB1 ADRB2 AFP AGER AGO1 AGO2
AGT AGTR1 AHR AIMP1 AKT1 ALOX12 ALOX15 ALPL AMD1 AMELX AMFR ANGPT1 ANGPTL2 ANKH ANO1 ANO7 ANOS1 ANTXR1 ANTXR2 ANXA2 APC APLP2 APOA1 APOB APOE
APOM APP AQP1 AQP3 AR ARF6 ARG1 ARHGAP12 ARHGEF2 ARRB1 ARRB2 ASIC1 ASIC2 ASIC3 ASIC5 ASPN ATF2 ATF3 ATM ATP1A2 ATP6AP2 ATR AVPR2 AZGP1 B2M
BACH1 BAD BAG1 BAIAP2L1 BAX BCAM BCHE BCL2 BCL2L1 BCL2L11 BDKRB1 BDNF BGLAP BGN BIK BIRC2 BIRC3 BIRC5 BMP2 BMP4 BMP7 BMPR1A BMPR2 BPIFA1 BRAF
BRCA1 BSG BST1 BST2 BTN3A1 BTNL2 C1QTNF5 C3 C5 C5AR1 C5AR2 CA2 CA4 CA9 CACNA1C CADM1 CADM3 CALCA CALCR CALCRL CALR CAMP CANT1 CANX CAP1
CAPN1 CAPN2 CARD9 CASP3 CASP4 CASP8 CASP9 CASR CAST CAT CATSPER1 CAV1 CCK CCKBR CCL13 CCL2 CCL20 CCL5 CCL7 CCN1 CCN2 CCN3 CCND1 CCND3 CCR2
CCR3 CCR5 CCR6 CD14 CD151 CD2 CD200 CD207 CD209 CD226 CD244 CD248 CD28 CD320 CD38 CD4 CD40 CD40LG CD44 CD47 CD59 CD5L CD69 CD74 CD81
CD82 CD83 CD86 CD9 CD99 CDC42 CDCA7L CDH1 CDH2 CDH23 CDH5 CDKN1A CDKN1B CDKN2A CDKN2B-AS1 CEBPA CEBPB CERS2 CFH CFHR1 CFTR CGA CGB3 CHAC1 CHGA
CHI3L1 CHRM2 CHRM3 CHRNA1 CHRNA4 CHRNA5 CHRNA6 CHRNA7 CHRNB1 CHRNB2 CHRNE CHRNG CHUK CIRBP CLCA2 CLCN5 CLCNKA CLCNKB CLDN16 CLDN2 CLDN3 CLDN4 CLDN5 CLDN7 CLDN9
CLEC6A CLEC7A CLTRN CLU CMA1 CMKLR2 CNMD CNR1 CNR2 COCH COL11A1 COL12A1 COL15A1 COL17A1 COL18A1 COL1A1 COL1A2 COL21A1 COL22A1 COL23A1 COL2A1 COL3A1 COL4A1 COL4A6 COL5A1
COL6A2 COL6A3 COL6A4P1 COL6A4P2 COL6A5 COL6A6 COL7A1 COL8A2 COLEC11 COMP CP CPA4 CPA6 CPE CPM CPT2 CR2 CRB2 CRCP CREB1 CREB3L1 CREBBP CREG1 CREG2 CRHR1
CRIM1 CRP CRTAC1 CSF1 CSF2RB CSF3 CSNK2A1 CST6 CST7 CST8 CTNNB1 CTNND1 CTSB CTSD CTSG CTSK CTSL CTSS CTSZ CTTN CX3CR1 CXADR CXCL12 CXCL16 CXCL8
CXCR1 CXCR2 CXCR3 CXCR4 CYBRD1 CYCS CYP11B2 CYP17A1 CYP24A1 CYTH1 DCN DDAH1 DDR1 DDR2 DEFA5 DEK DFFB DIAPH1 DIO3 DLG5 DMP1 DNAJB11 DNASE1 DNM1 DNM2
DPH3 DPT DRD1 DRD2 DRD3 DSG1 DSG2 DSG3 DUSP1 DUSP10 DUSP26 DUSP3 DUSP4 DUSP6 DYM ECE1 ECM1 EDN1 EFEMP1 EFNB1 EGF EGFR EGR1 EIF3J ELANE
ELN EMILIN2 ENG ENO1 ENPP1 ENPP2 ENTPD1 EPCAM EPHA2 EPHB2 EPO EPOR ERAP1 ERBB2 ERBB3 ERBB4 ERG ESR1 ETS1 EXOC7 EZR F11R F2 F2R F2RL1
F3 F7 F8 FAP FAS FASLG FASN FBLIM1 FBLN1 FBLN2 FBLN5 FBLN7 FBN1 FCER1A FCGR1A FCGR2A FCGR2C FCGR3A FCGRT FERMT1 FFAR1 FFAR2 FFAR3 FGA FGB
FGD1 FGF2 FGF20 FGF23 FGF3 FGF9 FGFR1 FGFR2 FGFR3 FGFR4 FGFRL1 FGG FHL1 FLG FLI1 FLNA FLT3 FLT4 FN1 FOS FOSB FOXA1 FOXO1 FPR1 FPR2
FRAS1 FREM1 FSCN1 FSD1L FSHR FURIN FYN FZD7 GAB1 GABBR1 GABRA1 GABRA2 GABRA3 GABRA5 GABRB1 GABRB2 GABRB3 GABRG2 GABRR1 GAL GAREM1 GATA3 GCG GCGR GDNF
GDPD2 GFAP GGT1 GGT2P GHR GHRHR GHRL GHSR GIP GJA1 GJA3 GJB1 GJB2 GLP1R GLP2R GLRA1 GLRB GLRX GNA12 GNAO1 GNAS GNB1 GNRH2 GNRHR GP6
GPA33 GPBAR1 GPC3 GPC6 GPER1 GPHN GPI GPLD1 GPR39 GPR55 GPR65 GPR68 GPRC6A GRAP2 GREM1 GRIA2 GRIA3 GRIN1 GRIN2B GRIN3A GRM1 GRM2 GRM3 GRM5 GRN
GRP GSK3B GSTP1 GSTT1 GUCY2C GZMB GZMK HABP2 HAMP HAS3 HCAR1 HDAC4 HEPACAM HEPH HGF HIF1A HJV HLA-DPA1 HLA-DPB1 HLA-G HLCS HMCN1 HMGB1 HMGN1 HMOX1
HNRNPA2B1 HNRNPK HOXA7 HP HPN HPSE HPSE2 HPX HRAS HRH1 HRH2 HRH3 HRH4 HS6ST1 HSP90AA1 HSP90AA2P HSP90AB1 HSP90B1 HSPA12B HSPA1A HSPA4 HSPA5 HSPA9 HSPB1 HSPB2
HSPD1 HSPE1 HSPG2 HTATSF1 HTR1A HTR2C HTR3A HTR4 HTR7 HTRA1 HTT IAPP IBSP ICAM1 ID1 IDE IFI44 IFNAR1 IFNAR2 IFNG IFNGR1 IFNGR2 IFNL1 IFNL2 IGF1
IGF2R IGFBP3 IGFBP5 IGKV2-26 IL10 IL11 IL13RA2 IL15 IL16 IL17A IL17F IL18 IL18R1 IL1A IL1B IL1RN IL2 IL20 IL23R IL2RA IL2RB IL2RG IL32 IL33 IL34
IL36G IL4 IL5 IL5RA IL6 IL6R IL6ST IL7 IL7R IL9 ILK INHBA INS INSR INSRR IQSEC1 IRS1 ITGA1 ITGA10 ITGA2 ITGA2B ITGA3 ITGA4 ITGA5 ITGA6
ITGA9 ITGAM ITGAV ITGAX ITGB1 ITGB2 ITGB3 ITGB4 ITGB5 ITGB6 ITPKA ITPKB ITPKC ITPRID2 JAG1 JAM3 JUN KCNA3 KCNE1 KCNE3 KCNH2 KCNJ10 KCNJ2 KCNK1 KCNK2
KCNK4 KCNQ1 KDR KHDRBS1 KIR3DS1 KISS1 KISS1R KIT KITLG KLF2 KLF6 KLK4 KLK6 KNDC1 KRAS KRT19 KRT8 L1CAM LACRT LAG3 LAMA2 LAMA3 LAMA5 LAMB1 LAMB3
LAMC1 LAMC2 LAMP1 LAPTM4B LARGE1 LAT LATS2 LCN2 LCP2 LDLR LEPR LGALS1 LGALS3 LGALS3BP LGALS7 LGALS8 LGALS9 LGMN LHCGR LIF LILRA2 LILRB4 LMNA LORICRIN LOX
LOXL4 LPAR1 LPAR2 LPAR3 LRG1 LRP1 LRP10 LRP1B LRP5 LRP6 LRP8 LRRC4 LRRK2 LTBP1 LTBP2 LTBP3 LTBP4 LTF LUM LY96 LYZ MADCAM1 MAGT1 MAP2K1 MAP2K7
MAP3K1 MAP3K11 MAP3K4 MAPK1 MAPK14 MAPK15 MAPK3 MAPK6 MAPK7 MAPK8 MAPT MARVELD2 MATN2 MATN3 MB MC1R MC3R MC4R MCL1 MCOLN2 MCOLN3 MEF2C MEP1B MERTK MET
MFAP2 MFAP4 MGP MIA MIF MINPP1 MIR122 MIR125B1 MIR143 MIR145 MIR150 MIR155HG MIR199A1 MIR205 MIR21 MIR26A1 MIR29B1 MIR29C MIR31 MIRLET7B MLH1 MLNR MLX MLXIP MMP1
MMP10 MMP11 MMP12 MMP13 MMP14 MMP19 MMP2 MMP28 MMP3 MMP7 MMP8 MMP9 MPL MPO MPZ MSLN MSN MSRA MST1R MSTN MT3 MTNR1A MTOR MUC1 MUC15
MUC16 MUC5B MUSK MYC MYCN MYD88 MYH9 MYOC NAMPT NCAM1 NCOA3 NCR2 NCR3 NDP NDRG2 NDUFA13 NDUFS3 NEDD4 NES NEU3 NEWENTRY NF1 NF2 NFASC NFAT5
NFKB1 NFKB2 NGF NGFR NID1 NLGN1 NLRP3 NME1 NOD1 NOS2 NOS3 NOTCH1 NOTCH2 NOTCH3 NOTUM NOX5 NPHS1 NPPA NPPB NPR2 NPY2R NQO1 NR1I2 NR3C2 NR4A1
NRG1 NRP1 NRXN3 NT5E NTRK1 NTSR2 NUCB2 NUCLEOLIN NUDC NYX OCLN OLFM4 OPCML OPRD1 OPRK1 ORAI1 ORAI2 ORAI3 OSBP OSM P2RX1 P2RX2 P2RX4 P2RX7 P2RY11
P2RY2 P2RY4 P2RY6 P4HA1 P4HA2 PAFAH1B2 PAK1 PANX1 PARP1 PAWR PAX6 PCOLCE PCSK6 PCSK9 PDCD4 PDE4A PDGFB PDGFRA PDPN PEA15 PEBP1 PECAM1 PF4 PF4V1 PGF
PGLYRP1 PHEX PI4KA PIGF PIK3CA PIK3CG PIN1 PIP5K1A PKD1 PLA2G6 PLAU PLAUR PLCB1 PLCG1 PLD1 PLD2 PLEKHF2 PLG PLOD2 PLOD3 PLP1 PLTP PLXND1 PML PMP22
PODXL POMT1 PON1 PON2 PON3 POSTN POU2F3 PPARD PPARG PPIA PPM1F PRAME PRDM2 PRELP PRF1 PRKACA PRKCA PRKCB PRKCD PRKCZ PRKD1 PRL PRLR PROM1 PRSS3
PRSS8 PRTN3 PSTPIP1 PTAFR PTEN PTGIR PTGS2 PTH PTH1R PTHLH PTK2 PTK2B PTN PTPN11 PTPN12 PTPN6 PTPRA PTPRC PTPRE PTPRS PTPRZ1 PTX3 PVT1 PXDN PXN
PYCARD QSOX1 RAB11A RAB25 RABIF RAC1 RACK1 RAMP1 RANBP9 RAP1B RAP1GAP RAPGEF3 RARA RASGRF1 RASSF1 RB1 RDX RECK RELA RELN RET RGR RGS2 RHD RHEB
RHO RHOA RIGI RLN1 RNASE1 RNASE3 ROBO3 ROCK1 ROCK2 ROR1 ROR2 RORA RORC RPRD1A RPS19 RPS6KB1 RPSA RTN4 RUNX2 S100A1 S100A10 S100A13 S100A4 S100A6 S100A8
S100A9 S100B S1PR2 S1PR3 S1PR4 SAA1 SCARB1 SCN1B SCN5A SCNN1A SCNN1B SCNN1G SDC1 SDC2 SDC4 SDCBP SEL1L SEMA3E SERPINA1 SERPINB5 SERPINE1 SERPINF1 SERPINF2 SERPINH1 SFRP2
SFTPD SGPL1 SGPP1 SH3BP1 SH3PXD2A SHH SI SIDT1 SIGLEC5 SIRPA SIRPB2 SIRT1 SIRT2 SLC10A2 SLC10A4 SLC12A2 SLC12A5 SLC12A7 SLC13A2 SLC13A5 SLC15A1 SLC16A7 SLC19A3 SLC1A1 SLC1A2
SLC1A4 SLC1A5 SLC22A2 SLC25A20 SLC26A2 SLC26A6 SLC29A1 SLC29A2 SLC29A4 SLC30A10 SLC31A1 SLC34A3 SLC3A1 SLC3A2 SLC40A1 SLC4A1 SLC4A4 SLC4A7 SLC5A5 SLC6A1 SLC6A2 SLC6A3 SLC6A4 SLC6A6 SLC6A9
SLC7A1 SLC7A11 SLC8A1 SLC9A1 SLCO1B3 SLCO2B1 SLCO3A1 SLPI SMAD3 SMAD4 SMAD6 SMAD7 SNAI1 SNAP23 SNAR-E SNCA SNRPE SNX17 SOD1 SOD2 SOD3 SORT1 SOS1 SOX10 SOX9
SP1 SP3 SP7 SPACA3 SPAG1 SPARC SPARCL1 SPEG SPHK1 SPINK5 SPN SPP1 SPRED3 SPRY2 SRC SS18 ST14 ST3GAL5 ST6GAL1 STAT1 STAT3 STAT6 STC1 STIM1 STK11
STX12 STX1A STX2 STX4 SULF1 SULF2 SUPT6H SYNE2 TAC1 TACR1 TACR2 TAF7 TARS1 TAS2R1 TBXA2R TBXT TEK TFPI TFPI2 TGFA TGFB1 TGFB1I1 TGFB2 TGFB3 TGFBI
TGFBR1 TGFBR2 TGM2 THBD THBS1 THBS4 THY1 TIMP1 TIMP2 TIMP3 TLN1 TLR1 TLR10 TLR2 TLR3 TLR4 TLR7 TLR8 TLR9 TM4SF5 TMBIM6 TMPRSS6 TMSB4X TNC TNF
TNFRSF10A TNFRSF10B TNFRSF11A TNFRSF11B TNFRSF13B TNFRSF1A TNFRSF1B TNFRSF21 TNFRSF6B TNFRSF8 TNFSF10 TNFSF11 TNFSF12 TNFSF13 TNFSF13B TNFSF9 TNK2 TNNI2 TNR TNXB TP53 TP53INP2 TRA TRADD TREM1
TREML1 TRPA1 TRPC3 TRPC5 TRPC6 TRPC7 TRPM2 TRPM4 TRPM5 TRPM7 TRPV1 TRPV3 TRPV4 TSHR TSLP TSPY1 TTN TTR TWIST1 TXN TXNIP TXNRD1 TYMP UMOD UPK1A
USH2A UTS2 UTS2R VAMP3 VASP VCAN VCL VDR VEGFA VIM VIP VIPR1 VLDLR VPS4A VSNL1 VTN VWF WASL WFDC2 WNT1 WNT3 WNT3A WNT5A WTIP WWOX
WWTR1 XYLT1 YAP1 YY1AP1 ZAP70 ZC3HC1 ZEB1 ZG16B ZNF410 ZNF469 ZP3 ZP4
